Organism: Homo sapiens
Source: Enrichr library Rummagene kinases
Set type: gene sets mined from supplementary tables of open-access papers
Resource: https://rummagene.com/

Genes (756):
PNMA2, SPATA18, SNX24, CDH2, TMEM71, NUBPL, AKAP13, FOXN3, SYT17, SH3BGRL, SULT1C3, THBS4, SPEF2, RFTN2, EDIL3, SYNE2, GLS, DOCK9, MBP, INPP5A, SH3GLB2, EEF2K, PCSK6, BCL7A, IKZF2,
ADCY2, REN, PLCE1, CDC14A, ARMC2, ALDH7A1, CELF2, GPBAR1, ZNF704, MCUB, FBXL20, CCDC88A, FOXP1, CD109, MAP2, PLCB4, DCBLD2, NEK11, ITGB5, HTR4, PELI1, DOCK1, SYNPO2, THSD4, SLC39A10,
PARD3B, SNCAIP, SFRP4, LARGE1, LMLN, SLC44A1, CPED1, WEE1, CTIF, UTRN, OGFRL1, KLF7, PNPLA7, RNF115, DIP2C, STYXL1, TMEM44, RNF217, SLC35E3, ALDH5A1, DAAM2, AGPS, ERRFI1, TTC7A, STON2,
CTDSPL, DDAH1, MTUS1, JCAD, SUSD4, CYP8B1, ICA1L, REPS2, MAMDC2, DOCK11, FAT4, SCUBE2, CENPE, DENND4C, POLA1, TRIO, WDTC1, NHS, COL4A1, INPP4A, STIM1, TPM1, AFAP1L2, EPHA3, AAMDC,
DOCK5, HERC3, LMO7, ARHGEF28, CDC14B, MED13L, NPAS3, LRRC37A2, PCMTD1, BTBD9, PAPLN, PARP4, TIPE3, AKAP12, LRP11, DYRK2, WDFY3, NFATC2, PLS3, CEP95, SLC25A45, DENND6A, ABCC5, SLC66A2, SVEP1,
CYFIP1, FLRT2, RHEBL1, PELI2, SETDB2, APPL2, NAB1, IRS2, ERCC6, TPK1, ELAPOR2, CRIM1, CNTN4, TCP11L1, LHFPL6, KCTD3, ATP11B, RETREG1, GEMIN8, NEO1, RGCC, SPSB1, KCNC4, C2CD5, UQCC6,
ATP10A, SERTAD2, NPPA, CHD6, LRMDA, KANSL1, USP40, ANKRD28, NPPB, BICC1, ARHGAP21, FBXL2, ZMAT1, APBB2, CMYA5, DENND6B, AGPAT4, DUOXA1, FUT8, ATG2B, ECM2, STK38L, PROSER2, SLCO3A1, SESN1,
MARF1, ABHD2, DAPK1, AKT3, FAM13A, PPM1B, TBC1D1, LDAF1, SOS2, SESN3, SORT1, KAT2B, GALNT13, XPO1, ASAP2, PCMTD2, SWT1, ENTREP1, TACC1, DENND5B, ASCC3, ZFHX3, ITGA1, WARS2, PDGFA,
MORC3, EFHD1, KALRN, CFH, NUP160, RMND5A, TP53INP1, FCHO2, PTPN13, DAZAP1, MAP3K3, ARHGAP18, REPS1, CHN1, TMEM132C, SCN1B, NNMT, NEK3, UACA, SOX13, BACH2, MRAP2, CTTNBP2, NDE1, ULK1,
CNTRL, NCBP3, SHROOM3, SLC22A15, GALM, ENOX2, MACF1, WDR19, ADAM15, FGD5, KLF3, HACE1, ARHGAP31, TUBGCP6, KITLG, NDRG1, STK39, GRB10, BCKDHB, POFUT3, KIF5C, AFF2, CYP1B1, OSBPL10, FGF14,
KCTD1, SH3RF3, NADK, KLHL3, PLSCR4, OGT, MIPEP, ADAMTS6, MTM1, NTF3, WDFY2, NCKAP1, IL16, AFDN, FREM1, ELP2, SPRED1, SULT1C4, PACSIN2, FIGN, SLC7A8, KIF13A, FGFR1OP2, TMC7, ZBTB16,
PRICKLE2, SIPA1L1, EPG5, PRKAG2, HPGD, RGS11, ANO1, MAP3K6, KIF13B, AICDA, ZNF235, CTBP2, EPB41L4A, CMKLR2, MAP3K5, PDZRN4, VIPR2, PCOLCE2, OMD, GPCPD1, IFT140, RBM12B, FSD1L, DZIP1, ARL15,
INMT, ANP32CP, CDC14C, IPMK, IQGAP2, SLC35G2, STK17B, NINJ2, IGSF11, OSBPL6, CRADD, KLHDC1, FLI1, COL14A1, PODN, CSAD, DGKH, ASPN, RPH3AL, FBXW4, ATP10D, NRG3, ZNF274, CASK, RB1CC1,
AOPEP, AGMO, ENTPD5, OGA, RGL1, PTPN14, TMEM131L, CDKL1, SRGAP2, PPP1R13L, PDGFD, STK38, TM7SF3, SLC38A6, SAMD5, USP47, INSR, HBB, DOK6, FBXO38, CLCN4, COLEC12, ZNF438, TTC39B, EVL,
PTPN3, PKP4, HS6ST2, ELF1, ALDH6A1, BMP4, CCNG2, WNT9A, KNOP1, PLXDC2, EDNRA, PI16, TSC22D1, PRR16, AUTS2, SLC43A1, RIMKLB, MOXD1, SWAP70, JAK1, SHISA6, C5AR1, MYO1D, PDE3A, RADIL,
SYNE1, GPI, KCNT2, APLF, PLXNA2, LAMB1, FMNL2, FAM174B, SIRT5, MASP1, KLHL24, PTPRG, PLEKHA2, GLIPR1L2, GLIS1, KLHL29, CPEB3, DTX4, ETV5, TIPARP, TAFA2, ABAT, MAP4K5, NHSL2, HECTD4,
FHIT, SLC12A6, KDM1B, ERGIC1, FARS2, FCHSD2, CLASP1, YPEL1, ANXA5, IL17RD, BNIP3L, JAM3, PDK3, PLEKHA1, RNF144A, FBXO32, HBD, CNKSR2, HSPA12A, CDK19, ADCY7, ATOSA, ECHDC2, FHDC1, PTPRF,
MBOAT2, CARMIL1, NCOA2, SLK, PHLPP2, ATG10, LATS2, WASF2, NEK7, FOSB, SLC10A6, SORBS3, PDLIM1, CREBRF, NECTIN3, SLC41A2, ANP32A, GNAL, YPEL2, NREP, LRRC37B, TMEM50B, DPYSL2, RANBP17, ARHGAP26,
MAML3, PIK3CA, SEPTIN11, HPS3, TPCN1, NGEF, NCKAP5, GAMT, PRMT7, ATXN1, MBOAT1, GNAI1, SLC46A3, ESR1, NCAM1, PPP1CB, KLF8, SCP2, PLA2R1, HDGFL3, KLC1, SUGCT, PTPN21, GAREM1, USP53,
ABLIM1, EEIG2, AFF1, BTBD8, KCNMA1, PLEKHH2, TENM4, SEZ6L, SGIP1, SUPV3L1, NAV2, MARCHF8, IMPA1, PRELID2, IGF1R, ANK2, HACL1, ARHGAP10, GALR1, CRPPA, IRS1, TEK, PIK3IP1, PHACTR1, MB,
SDCBP, HS3ST3B1, TMEM144, DST, NLRP1, LRRC17, N4BP2L1, APAF1, ATL1, GAB1, BMP6, RUFY3, SLMAP, PRSS23, JMY, LRRC37A3, TCF7L2, TBC1D32, EFCAB7, PEAK1, PIWIL4, MAP1B, SULF1, TFDP2, IL1RAPL1,
NRP1, KLF12, ADD3, ZDHHC21, GLI3, RNF149, UBAP1L, DYNC2LI1, ZNF365, BOC, PRKCH, ADRA1B, PDZD2, DRAM2, FOXO3, SLC25A27, NTNG2, KIRREL3, GPR137B, RAMP2, LDLRAD4, CHSY3, RHOBTB1, CDH11, PRTG,
PPM1K, ARHGEF26, PPIL6, STX7, CRACD, ZFYVE28, CRBN, TGFB2, EXT1, COBLL1, EHD4, BMPR2, RAD51B, ABHD3, ADAMTS3, RAB11FIP3, POC1B, CCND3, CRISPLD1, NRXN3, DPYSL3, NKAIN3, PRIMA1, DCDC2C, AUH,
SYTL4, MTSS1, DERA, POSTN, TMEM117, TESPA1, SHOC1, SMAD9, LIPH, ANXA4, HMGCLL1, CCDC68, ARGLU1, PDS5A, ANO2, MLLT3, TPD52L1, ROR1, FGD4, CAPRIN2, CSRNP3, TTLL11, RTTN, DDB2, ZNF280D,
DIAPH1, SNED1, RCAN3, COL8A1, BEND7, RHOBTB3, DUSP19, MTURN, PPFIBP1, SSX2IP, MED27, BICD1, ITPR3, ZFP30, CHST7, SMAD7, HEG1, MYO1E, FAXDC2, C8orf44-SGK3, EVC2, TMEM204, IP6K2, ATP9A, ASAP1,
ULK2, SYTL3, SPRED2, PREP, CAT, ITGB8, COL16A1, SLX4IP, PRKCE, SGK3, TRPC6, CYS1, CLMN, KATNAL1, MEOX2, SOCS2, SORBS1, COLGALT2, TIAM1, RAI2, PREX2, ATXN7L1, TBX15, PIP4K2A, ITPR2,
TMX4, MIMS2, CD44, KIAA0825, ARID1B, ANKRA2, ADSS1, SOX5, PAPSS1, ACSF2, HEY1, TLR5, UBE2E2, SEMA5A, ANXA3, MME, SANBR, LMX1A, CDH13, ZMIZ1, PPP2R2B, JHY, PLEKHM3, FNIP2, TBC1D19,
RALBP1, FAM117B, EVI5, NDUFAF6, CILK1, NOX4, CENPC, LTBP2, ESYT2, CEP112, ENOX1, SLC44A5, COL4A2, HBP1, KCNAB1, GPR39, GATA6, TNS3, MRTFA, RAB8B, TCP11L2, RBMS1, NIBAN1, KCNIP3, DGLUCY,
SUPT3H, NMD3, NEDD4, CCDC7, KDM3A, AFF3, MMS22L, RNF130, MXI1, MAP4, MOB3B, DMTF1, CERS6, MTR, C5, GHR, TBCK, TRMT9B, PLB1, ARHGEF7, SCN7A, ZNF471, EZH1, LRRC37A, PTPN9,
CORIN, PROCR, PTPRM, ITGA9, SLITRK4, WIPF3, PLAGL1, B3GALNT1, LENG8, RAPGEF2, PTGR3, DENND1A, HAPLN1, RASAL2, DIXDC1, ADAMTSL1, STXBP5, CEP120, DOK5, SPECC1, IRAK3, MICAL2, QRFPR, EPB41L5, IFT57,
RAP1GAP2, CEP164, USP13, PRIMPOL, HSD17B7, MBNL2

Gene set: PMC9528698-NIHMS1835045-supplement-Supp Table 20 7.xlsx-TTN control-Gene TTN
Study: PMC9528698
